# (-)-Bicuculline methiodide

Organism: Homo sapiens
Source: Probes & Drugs

Targets (21):
- ALDH1A1 (aldehyde dehydrogenase 1 family member A1): biochemical pActivity 4.45
- CTDSP1 (CTD small phosphatase 1): biochemical pActivity 5.46
- GAA (alpha glucosidase): biochemical pActivity 5.5
- GABRA1 (gamma-aminobutyric acid type A receptor subunit alpha1): biochemical pActivity 4.42
- GABRA2 (gamma-aminobutyric acid type A receptor subunit alpha2): biochemical pActivity 4.42
- GABRA3 (gamma-aminobutyric acid type A receptor subunit alpha3): biochemical pActivity 4.42
- GABRA4 (gamma-aminobutyric acid type A receptor subunit alpha4): biochemical pActivity 4.42
- GABRA5 (gamma-aminobutyric acid type A receptor subunit alpha5): biochemical pActivity 4.42
- GABRA6 (gamma-aminobutyric acid type A receptor subunit alpha6): biochemical pActivity 4.42
- GABRB1 (gamma-aminobutyric acid type A receptor subunit beta1): biochemical pActivity 4.42
- GABRB2 (gamma-aminobutyric acid type A receptor subunit beta2): biochemical pActivity 4.42
- GABRB3 (gamma-aminobutyric acid type A receptor subunit beta3): biochemical pActivity 4.42
- GABRD (gamma-aminobutyric acid type A receptor subunit delta): biochemical pActivity 4.42
- GABRE (gamma-aminobutyric acid type A receptor subunit epsilon): biochemical pActivity 4.42
- GABRG1 (gamma-aminobutyric acid type A receptor subunit gamma1): biochemical pActivity 4.42
- GABRG2 (gamma-aminobutyric acid type A receptor subunit gamma2): biochemical pActivity 4.42
- GABRG3 (gamma-aminobutyric acid type A receptor subunit gamma3): biochemical pActivity 4.42
- GABRP (gamma-aminobutyric acid type A receptor subunit pi): biochemical pActivity 4.42
- GABRQ (gamma-aminobutyric acid type A receptor subunit theta): biochemical pActivity 4.42
- KCNN3 (potassium calcium-activated channel subfamily N member 3): cellular pActivity 5.26
- KDM4E (lysine demethylase 4E): biochemical pActivity 4.55
